Phenotype: Vertebrobasilar dolichoectasia
Species: Homo sapiens
Database: Human Phenotype Ontology gene annotations
Description: Elongation, dilatation, and/or tortuosity of the vertebrobasilar segment. The definition of VBD includes: (i) diameter of basilar or vertebral artery over 4.5 mm; or (ii) deviation of any portion more than 10 mm from the shortest expected course; and (iii) length of basilar artery over 29.5 mm or length of intracranial vertebral artery over 23.5 mm.
Identifier: HP:0020038
Parent terms: is a Abnormal vertebral artery morphology

Genes with this phenotype in their diseases (1):
- ADAMTSL1 (ADAMTS like 1): Microcephaly-facial dysmorphism-ocular anomalies-multiple congenital anomalies syndrome (ORPHA:521445, frequent)
